Organism: Danio rerio
Source: Alliance of Genome Resources disease annotations (part 2 of 2)
Evidence codes: IEA electronic annotation; TAS traceable author statement

Associated genes, continued:
- htra2-6: marker via orthology, IEA based on HTRA2 (Hsa)
- htra2-7: marker via orthology, IEA based on HTRA2 (Hsa)
- icam3: implicated via orthology, IEA based on ICAM1 (Hsa)
- ide: marker via orthology, IEA based on IDE (Hsa), Ide (Rno) | implicated via orthology, IEA based on Ide (Rno)
- igf1: implicated via orthology, IEA based on IGF1 (Hsa) | marker via orthology, IEA based on IGF1 (Hsa)
- igf1ra (insulin like growth factor 1a receptor): marker via orthology, IEA based on Igf1r (Rno); IEA based on IGF1R (Hsa)
- igf1rb: marker via orthology, IEA based on IGF1R (Hsa); IEA based on Igf1r (Rno)
- igf2a: marker via orthology, IEA based on IGF2 (Hsa), Igf2 (Rno)
- igf2b: marker via orthology, IEA based on IGF2 (Hsa), Igf2 (Rno)
- igfbp2a: marker via orthology, IEA based on IGFBP2 (Hsa)
- igfbp2b: marker via orthology, IEA based on IGFBP2 (Hsa)
- igfbp3: marker via orthology, IEA based on IGFBP3 (Hsa)
- ikbkb: marker via orthology, IEA based on Ikbkb (Rno)
- il10: implicated via orthology, IEA based on IL10 (Hsa)
- il1b: marker via orthology, IEA based on Il1b (Rno); IEA based on IL1B (Hsa) | implicated via orthology, IEA based on IL1B (Hsa), Il1b (Rno)
- il4: implicated via orthology, IEA based on IL4 (Hsa)
- il6: implicated via orthology, IEA based on Il6 (Rno)
- il6r: implicated via orthology, IEA based on IL6R (Hsa)
- il6st: marker via orthology, IEA based on IL6ST (Hsa)
- ins (preproinsulin): marker via orthology, IEA based on Ins1 (Rno), Ins2 (Rno)
- insb: marker via orthology, IEA based on Ins1 (Rno), Ins2 (Rno)
- insra: marker via orthology, IEA based on INSR (Hsa), Insr (Rno)
- insrb: marker via orthology, IEA based on INSR (Hsa), Insr (Rno)
- ireb2: implicated via orthology, IEA based on IREB2 (Hsa)
- irs1: implicated via orthology, IEA based on IRS1 (Hsa) | marker via orthology, IEA based on IRS1 (Hsa)
- irs2a (insulin receptor substrate 2a): marker via orthology, IEA based on IRS2 (Hsa)
- irs2b: marker via orthology, IEA based on IRS2 (Hsa)
- itpr1a: marker via orthology, IEA based on ITPR1 (Hsa)
- itpr1b: marker via orthology, IEA based on ITPR1 (Hsa)
- kcnc4: marker via orthology, IEA based on KCNC4 (Hsa)
- kcnd1: implicated via orthology, IEA based on Shal (Dme)
- kcnd2: implicated via orthology, IEA based on Shal (Dme)
- kcnma1a: implicated via orthology, IEA based on KCNMA1 (Hsa)
- kcnma1b: implicated via orthology, IEA based on KCNMA1 (Hsa)
- klc1a: implicated via orthology, IEA based on KLC1 (Hsa)
- klc1b: implicated via orthology, IEA based on KLC1 (Hsa)
- l1cama: marker via orthology, IEA based on L1CAM (Hsa)
- l1camb: marker via orthology, IEA based on L1CAM (Hsa)
- ldlra (low density lipoprotein receptor a): implicated via orthology, IEA based on LDLR (Hsa)
- ldlrb: implicated via orthology, IEA based on LDLR (Hsa)
- lectin: marker via orthology, IEA based on REG1A (Hsa)
- lepa: marker via orthology, IEA based on LEP (Hsa) | implicated via orthology, IEA based on Lep (Rno)
- lepb: marker via orthology, IEA based on LEP (Hsa)
- lipca: implicated via orthology, IEA based on LIPC (Hsa)
- lpla: implicated via orthology, IEA based on LPL (Hsa)
- lrp1aa: marker via orthology, IEA based on Lrp1 (Rno) | implicated via orthology, IEA based on LRP1 (Hsa), Lrp1 (Mmu)
- lrp1ab: implicated via orthology, IEA based on LRP1 (Hsa), Lrp1 (Mmu) | marker via orthology, IEA based on Lrp1 (Rno)
- lrp8: implicated via orthology, IEA based on LRP8 (Hsa)
- lrpap1: implicated via orthology, IEA based on LRPAP1 (Hsa)
- maoa (monoamine oxidase a): implicated via orthology, IEA based on MAOA (Hsa), MAOB (Hsa)
- map2: implicated via orthology, IEA based on Map2 (Rno)
- mapk1: marker via orthology, IEA based on MAPK1 (Hsa)
- mapk10: marker via orthology, IEA based on MAPK10 (Hsa)
- mapk14a: marker via orthology, IEA based on Mapk14 (Rno)
- mapk14b: marker via orthology, IEA based on Mapk14 (Rno)
- mapk8a: marker via orthology, IEA based on MAPK8 (Hsa)
- mapk8b: marker via orthology, IEA based on MAPK8 (Hsa)
- mapk9: marker via orthology, IEA based on MAPK9 (Hsa)
- mapta (microtubule-associated protein tau a): implicated via orthology, IEA based on MAPT (Hsa); IEA based on MAPT (Hsa), Mapt (Mmu) | marker via orthology, IEA based on MAPT (Hsa)
- maptb: implicated via orthology, IEA based on MAPT (Hsa); IEA based on MAPT (Hsa), Mapt (Mmu), Mapt (Rno) | marker via orthology, IEA based on MAPT (Hsa)
- mbl2: marker via orthology, IEA based on MBL2 (Hsa) | implicated via orthology, IEA based on MBL2 (Hsa)
- mcm2: implicated via orthology, IEA based on MCM2 (Hsa)
- mdm4: marker via orthology, IEA based on MDM4 (Hsa)
- mfn1a: marker via orthology, IEA based on MFN1 (Hsa)
- mfn1b: marker via orthology, IEA based on MFN1 (Hsa)
- mfn2: marker via orthology, IEA based on MFN2 (Hsa), Mfn2 (Rno)
- mhc1uba: implicated via orthology, IEA based on HFE (Hsa)
- mhc1uma: implicated via orthology, IEA based on HFE (Hsa)
- mhc1zba: implicated via orthology, IEA based on HFE (Hsa)
- mhc1zca: implicated via orthology, IEA based on HFE (Hsa)
- mhc1zda: implicated via orthology, IEA based on HFE (Hsa)
- mhc1zea: implicated via orthology, IEA based on HFE (Hsa)
- mhc1zfa: implicated via orthology, IEA based on HFE (Hsa)
- mhc1zja (major histocompatibility complex class I ZJA): implicated via orthology, IEA based on HFE (Hsa)
- mhc2d8.45b1: implicated via orthology, IEA based on HLA-DRB1 (Hsa)
- mhc2dab (major histocompatibility complex class II DAB gene): implicated via orthology, IEA based on HLA-DRB1 (Hsa)
- mhc2dbb: implicated via orthology, IEA based on HLA-DRB1 (Hsa)
- mhc2dcb: implicated via orthology, IEA based on HLA-DRB1 (Hsa)
- mhc2dgb: implicated via orthology, IEA based on HLA-DRB1 (Hsa)
- mmp2: marker via orthology, IEA based on MMP2 (Hsa)
- mmp9: marker via orthology, IEA based on MMP9 (Hsa)
- mre11a: marker via orthology, IEA based on MRE11 (Hsa)
- mrtfaa: marker via orthology, IEA based on Mrtfa (Rno)
- mrtfab: marker via orthology, IEA based on Mrtfa (Rno)
- mt-nd1: marker via orthology, IEA based on MT-ND1 (Hsa)
- mt-nd2: implicated via orthology, IEA based on MT-ND2 (Hsa)
- mt-nd4: marker via orthology, IEA based on MT-ND4 (Hsa)
- nae1: marker via orthology, IEA based on NAE1 (Hsa)
- napba (N-ethylmaleimide-sensitive factor attachment protein, beta a): marker via orthology, IEA based on NAPB (Hsa)
- napbb: marker via orthology, IEA based on NAPB (Hsa)
- napsa: implicated via orthology, IEA based on Bace (Dme)
- nbn: marker via orthology, IEA based on NBN (Hsa)
- ncam1a: marker via orthology, IEA based on Ncam1 (Rno)
- ncam1b: marker via orthology, IEA based on Ncam1 (Rno)
- ncf2: implicated via orthology, IEA based on NCF2 (Hsa)
- ncstn: implicated via orthology, IEA based on NCSTN (Hsa), Nct (Dme); IEA based on NCSTN (Hsa)
- ndufa2: marker via orthology, IEA based on NDUFA2 (Hsa)
- ndufa5: marker via orthology, IEA based on NDUFA5 (Hsa)
- ndufa6: marker via orthology, IEA based on NDUFA6 (Hsa)
- ndufb3: marker via orthology, IEA based on NDUFB3 (Hsa)
- ndufb8: marker via orthology, IEA based on NDUFB8 (Hsa)
- ndufs3: marker via orthology, IEA based on NDUFS3 (Hsa)
- nefla: marker via orthology, IEA based on NEFL (Hsa)
- neflb: marker via orthology, IEA based on NEFL (Hsa)
- nefma: implicated via orthology, IEA based on NEFM (Hsa)
- nefmb: implicated via orthology, IEA based on NEFM (Hsa)
- nfe2l2a: implicated via orthology, IEA based on NFE2L2 (Hsa) | marker via orthology, IEA based on Nfe2l2 (Rno)
- nfe2l2b: implicated via orthology, IEA based on NFE2L2 (Hsa)
- ngb: marker via orthology, IEA based on Ngb (Rno)
- ngfa: marker via orthology, IEA based on Ngf (Rno)
- ngfb (nerve growth factor b (beta polypeptide)): marker via orthology, IEA based on Ngf (Rno)
- ngfra: implicated via orthology, IEA based on NGFR (Hsa)
- ngfrb: implicated via orthology, IEA based on NGFR (Hsa) | marker via orthology, IEA based on NGFR (Hsa), Ngfr (Rno)
- nos1: implicated via orthology, IEA based on NOS1 (Hsa) | marker via orthology, IEA based on NOS1 (Hsa)
- nos2a: marker via orthology, IEA based on NOS2 (Hsa) | implicated via orthology, IEA based on Nos2 (Rno)
- nos2b: marker via orthology, IEA based on NOS2 (Hsa) | implicated via orthology, IEA based on Nos2 (Rno)
- notch3: implicated via orthology, IEA based on lin-12 (Cel)
- nots: implicated via orthology, IEA based on Bace (Dme)
- npy: marker via orthology, IEA based on NPY (Hsa), Npy (Rno)
- nrg1: marker via orthology, IEA based on NRG1 (Hsa)
- nrgna: marker via orthology, IEA based on NRGN (Hsa)
- nrgnb: marker via orthology, IEA based on NRGN (Hsa)
- nrp1a: marker via orthology, IEA based on NRP1 (Hsa)
- nrp1b: marker via orthology, IEA based on NRP1 (Hsa)
- ntf3: implicated via orthology, IEA based on NTF3 (Hsa)
- ntrk1: implicated via orthology, IEA based on NTRK1 (Hsa) | marker via orthology, IEA based on NTRK1 (Hsa)
- ntrk2a: marker via orthology, IEA based on Ntrk2 (Rno) | implicated via orthology, IEA based on NTRK2 (Hsa)
- ntrk2b: implicated via orthology, IEA based on NTRK2 (Hsa)
- nudt1: marker via orthology, IEA based on NUDT1 (Hsa)
- opa1: marker via orthology, IEA based on OPA1 (Hsa)
- pak1: marker via orthology, IEA based on PAK1 (Hsa)
- parp1 (poly (ADP-ribose) polymerase 1): implicated via orthology, IEA based on PARP1 (Hsa)
- pawr: marker via orthology, IEA based on PAWR (Hsa)
- pck1: implicated via orthology, IEA based on PCK1 (Hsa)
- pcmt1: marker via orthology, IEA based on PCMT1 (Hsa)
- pdgfba: marker via orthology, IEA based on PDGFB (Hsa)
- pdgfbb: marker via orthology, IEA based on PDGFB (Hsa)
- pebp1: marker via orthology, IEA based on PEBP1 (Hsa)
- phactr2: marker via orthology, IEA based on PHACTR2 (Hsa)
- picalma: implicated via orthology, IEA based on lap (Dme)
- picalmb: implicated via orthology, IEA based on lap (Dme)
- pik3r1: implicated via orthology, IEA based on PIK3R1 (Hsa)
- pin1: implicated via orthology, IEA based on Pin1 (Mmu)
- pitrm1: implicated via orthology, IEA based on CYM1 (Sce)
- plaua: implicated via orthology, IEA based on PLAU (Hsa), Plau (Mmu) | marker via orthology, IEA based on PLAU (Hsa)
- plaub: implicated via orthology, IEA based on PLAU (Hsa), Plau (Mmu) | marker via orthology, IEA based on PLAU (Hsa)
- plcb1 (phospholipase C beta 1): marker via orthology, IEA based on PLCB1 (Hsa) | implicated via orthology, IEA based on Plcb1 (Mmu)
- plcb1l: marker via orthology, IEA based on PLCB1 (Hsa) | implicated via orthology, IEA based on Plcb1 (Mmu)
- plcd1a: marker via orthology, IEA based on PLCD1 (Hsa)
- plcd1b: marker via orthology, IEA based on PLCD1 (Hsa)
- plcg1: marker via orthology, IEA based on PLCG1 (Hsa)
- pon1: implicated via orthology, IEA based on PON1 (Hsa), PON3 (Hsa)
- pon2: implicated via orthology, IEA based on PON2 (Hsa), PON3 (Hsa)
- pon3.1: implicated via orthology, IEA based on PON3 (Hsa)
- pparaa: implicated via orthology, IEA based on PPARA (Hsa)
- pparab: implicated via orthology, IEA based on PPARA (Hsa)
- pparg: implicated via orthology, IEA based on PPARG (Hsa)
- ppargc1a: implicated via orthology, IEA based on Ppargc1a (Rno) | marker via orthology, IEA based on PPARGC1A (Hsa)
- ppp1r9ba: marker via orthology, IEA based on PPP1R9B (Hsa)
- ppp1r9bb: marker via orthology, IEA based on PPP1R9B (Hsa)
- ppp2r2ba: implicated via orthology, IEA based on PPP2R2B (Hsa)
- ppp2r2bb: implicated via orthology, IEA based on PPP2R2B (Hsa)
- ppp3r1a (protein phosphatase 3, regulatory subunit B, alpha a): implicated via orthology, IEA based on PPP3R1 (Hsa)
- ppp3r1b: implicated via orthology, IEA based on PPP3R1 (Hsa)
- prkcba: marker via orthology, IEA based on PRKCB (Hsa)
- prkcbb: marker via orthology, IEA based on PRKCB (Hsa)
- prkn: marker via orthology, IEA based on PRKN (Hsa)
- psen1: implicated, TAS (uaa10) PMID:31978074; TAS (uaa9) PMID:33761877; TAS (uaa15) PMID:34024832 | implicated via orthology, IEA based on PSEN1 (Hsa), Psen1 (Mmu), Psn (Dme), sel-12 (Cel)
- psen2: implicated via orthology, IEA based on PSEN2 (Hsa); IEA based on PSEN2 (Hsa), Psn (Dme), sel-12 (Cel)
- psmc5 (proteasome 26S subunit, ATPase 5): implicated via orthology, IEA based on RPT6 (Sce)
- ptgs1: marker via orthology, IEA based on PTGS1 (Hsa) | implicated via orthology, IEA based on Ptgs1 (Rno)
- ptgs2a: marker via orthology, IEA based on PTGS2 (Hsa) | implicated via orthology, IEA based on Ptgs2 (Rno)
- ptgs2b (prostaglandin-endoperoxide synthase 2b): marker via orthology, IEA based on PTGS2 (Hsa) | implicated via orthology, IEA based on Ptgs2 (Rno)
- ptpn5: marker via orthology, IEA based on PTPN5 (Hsa)
- pvrl2l: implicated via orthology, IEA based on NECTIN2 (Hsa)
- rcan1a: implicated via orthology, IEA based on RCAN1 (Hsa)
- rcan1b: implicated via orthology, IEA based on RCAN1 (Hsa)
- rcor1: implicated via orthology, IEA based on spr-1 (Cel)
- rcor2: implicated via orthology, IEA based on spr-1 (Cel)
- reln: marker via orthology, IEA based on RELN (Hsa)
- ren: implicated via orthology, IEA based on Bace (Dme)
- rnasel2: marker via orthology, IEA based on ANG (Hsa)
- rnasel3: marker via orthology, IEA based on ANG (Hsa)
- s100b (S100 calcium binding protein, beta (neural)): implicated via orthology, IEA based on S100B (Hsa) | marker via orthology, IEA based on S100b (Rno)
- sele: marker via orthology, IEA based on SELL (Hsa), SELP (Hsa)
- selp (selectin P): marker via orthology, IEA based on SELP (Hsa)
- serpine2: implicated via orthology, IEA based on SERPINE2 (Hsa)
- serpinf1: marker via orthology, IEA based on SERPINF1 (Hsa) | implicated via orthology, IEA based on Serpinf1 (Rno)
- si:busm1-sl7.7 (si:busm1-sl7.7): marker via orthology, IEA based on HTRA2 (Hsa)
- si:cabz01093077.1: marker via orthology, IEA based on CCR1 (Hsa)
- si:ch211-125e6.11: marker via orthology, IEA based on REG1A (Hsa)
- si:ch211-125e6.14: marker via orthology, IEA based on REG1A (Hsa)
- si:ch211-125e6.5: marker via orthology, IEA based on REG1A (Hsa)
- si:ch211-200p22.4: implicated via orthology, IEA based on lap (Dme)
- si:dkey-10b15.8: marker via orthology, IEA based on HTRA2 (Hsa)
- si:dkey-241l7.2: marker via orthology, IEA based on REG1A (Hsa)
- si:dkey-241l7.3: marker via orthology, IEA based on REG1A (Hsa)
- si:dkey-241l7.4: marker via orthology, IEA based on REG1A (Hsa)
- si:dkey-241l7.5: marker via orthology, IEA based on REG1A (Hsa)
- si:dkey-241l7.6: marker via orthology, IEA based on REG1A (Hsa)
- si:dkey-71l1.1: implicated via orthology, IEA based on Tom40 (Dme)
- sirt3 (sirtuin 3): marker via orthology, IEA based on SIRT3 (Hsa)
- slc1a2a: marker via orthology, IEA based on Slc1a2 (Rno)
- slc1a2b: marker via orthology, IEA based on Slc1a2 (Rno)
- slc25a4: marker via orthology, IEA based on SLC25A4 (Hsa)
- slc2a1a: marker via orthology, IEA based on SLC2A1 (Hsa)
- slc2a1b: marker via orthology, IEA based on SLC2A1 (Hsa)
- slc2a3a: marker via orthology, IEA based on SLC2A3 (Hsa)
- slc2a3b: marker via orthology, IEA based on SLC2A3 (Hsa)
- slc8a1a: marker via orthology, IEA based on SLC8A1 (Hsa)
- slc8a1b (solute carrier family 8 member 1b): marker via orthology, IEA based on SLC8A1 (Hsa)
- slc8a2a: marker via orthology, IEA based on SLC8A2 (Hsa)
- slc8a2b: marker via orthology, IEA based on SLC8A2 (Hsa)
- slc8a3 (solute carrier family 8 member 3): marker via orthology, IEA based on SLC8A3 (Hsa)
- snap91a: marker via orthology, IEA based on SNAP91 (Hsa) | implicated via orthology, IEA based on lap (Dme)
- snap91b: implicated via orthology, IEA based on lap (Dme) | marker via orthology, IEA based on SNAP91 (Hsa)
- sncb: marker via orthology, IEA based on SNCB (Hsa)
- sncga: marker via orthology, IEA based on SNCG (Hsa)
- sncgb: marker via orthology, IEA based on SNCG (Hsa)
- snrnp70: marker via orthology, IEA based on SNRNP70 (Hsa)
- snrpa: marker via orthology, IEA based on SNRPA (Hsa)
- sod1: marker via orthology, IEA based on SOD1 (Hsa), Sod1 (Rno)
- sod2: implicated via orthology, IEA based on SOD2 (Hsa), SOD2 (Sce)
- sorl1: implicated via orthology, IEA based on SORL1 (Hsa)
- sox5: implicated via orthology, IEA based on Sox102F (Dme)
- sox6: implicated via orthology, IEA based on Sox102F (Dme)
- spint1a: marker via orthology, IEA based on SPINT1 (Hsa)
- spint1b (serine peptidase inhibitor, Kunitz type 1 b): marker via orthology, IEA based on SPINT1 (Hsa)
- stat3: implicated via orthology, IEA based on STAT3 (Hsa)
- stox1: marker via orthology, IEA based on STOX1 (Hsa)
- sypa: marker via orthology, IEA based on SYP (Hsa), Syp (Rno)
- sypb: marker via orthology, IEA based on SYP (Hsa), Syp (Rno)
- tap2a: implicated via orthology, IEA based on TAP2 (Hsa)
- tap2c (transporter associated with antigen processing, subunit type c): implicated via orthology, IEA based on TAP2 (Hsa)
- tap2t: implicated via orthology, IEA based on TAP2 (Hsa)
- tardbpa: marker via orthology, IEA based on TARDBP (Hsa)
- tardbpb: marker via orthology, IEA based on TARDBP (Hsa)
- tbp: marker via orthology, IEA based on TBP (Hsa)
- tfam (transcription factor A, mitochondrial): implicated via orthology, IEA based on TFAM (Hsa)
- thbd: marker via orthology, IEA based on THBD (Hsa)
- timp2a: marker via orthology, IEA based on TIMP2 (Hsa)
- timp2b: marker via orthology, IEA based on TIMP2 (Hsa)
- tlr4ba: implicated via orthology, IEA based on TLR4 (Hsa)
- tm2d1: implicated via orthology, IEA based on bisc (Dme)
- tm2d2: implicated via orthology, IEA based on amrt (Dme)
- tm2d3 (TM2 domain containing 3): implicated via orthology, IEA based on amx (Dme)
- tmed10: marker via orthology, IEA based on TMED10 (Hsa)
- tnfa (tumor necrosis factor a (TNF superfamily, member 2)): implicated via orthology, IEA based on TNF (Hsa) | marker via orthology, IEA based on TNF (Hsa)
- tnfb: implicated via orthology, IEA based on TNF (Hsa) | marker via orthology, IEA based on TNF (Hsa)
- tnfrsf1a: marker via orthology, IEA based on TNFRSF1A (Hsa)
- tnfrsf1b: marker via orthology, IEA based on TNFRSF1B (Hsa)
- tomm40: implicated via orthology, IEA based on Tom40 (Dme)
- tomm40l (translocase of outer mitochondrial membrane 40 homolog, like): implicated via orthology, IEA based on Tom40 (Dme)
- tph1a: implicated via orthology, IEA based on TPH1 (Hsa)
- tph1b: implicated via orthology, IEA based on TPH1 (Hsa)
- tsc2: marker via orthology, IEA based on TSC2 (Hsa)
- ttr: implicated via orthology, IEA based on TTR (Hsa)
- tuba1a: implicated via orthology, IEA based on TUB3 (Sce)
- tuba1b: implicated via orthology, IEA based on TUB3 (Sce)
- tuba2: implicated via orthology, IEA based on TUB3 (Sce)
- tuba4l: implicated via orthology, IEA based on TUB3 (Sce)
- tuba5: implicated via orthology, IEA based on TUB3 (Sce)
- tuba7l: implicated via orthology, IEA based on TUB3 (Sce)
- tuba8l2: implicated via orthology, IEA based on TUB3 (Sce)
- tuba8l3: implicated via orthology, IEA based on TUB3 (Sce)
- tuba8l4: implicated via orthology, IEA based on TUB3 (Sce)
- tuba8l5: implicated via orthology, IEA based on TUB3 (Sce)
- uchl1: implicated via orthology, IEA based on UCHL1 (Hsa)
- ucp1: marker via orthology, IEA based on UCP1 (Hsa)
- uqcrc1: marker via orthology, IEA based on UQCRC1 (Hsa)
- vegfaa: implicated via orthology, IEA based on VEGFA (Hsa)
- vegfab: implicated via orthology, IEA based on VEGFA (Hsa)
- vim: marker via orthology, IEA based on VIM (Hsa)
- viml: marker via orthology, IEA based on VIM (Hsa)
- vldlr: implicated via orthology, IEA based on VLDLR (Hsa)
- wt1a: implicated via orthology, IEA based on WT1 (Hsa)
- wt1b: implicated via orthology, IEA based on WT1 (Hsa)
- wu:fj42b12: implicated via orthology, IEA based on lap (Dme)
- xrn1: implicated via orthology, IEA based on XRN1 (Hsa)
- zgc:153993: marker via orthology, IEA based on Bax (Rno)
- zgc:172053 (zgc:172053): marker via orthology, IEA based on REG1A (Hsa)

Further genes annotated to more specific terms (8):
abca7 adam10a epx kif5c klc2 klc3 mpx si:ch1073-396h14.1

Disease: Alzheimer's disease
A tauopathy that is characterized by memory lapses, confusion, emotional instability and progressive loss of mental ability and results in progressive memory loss, impaired thinking, disorientation, and changes in personality and mood starting and leads in advanced cases to a profound decline in cognitive and physical functioning and is marked histologically by the degeneration of brain neurons especially in the cerebral cortex and by the presence of neurofibrillary tangles and plaques containing beta-amyloid.
Identifier: DOID:10652
Synonyms: acute confusional senile dementia; AD; Alzheimer dementia (AD); Alzheimer disease; Alzheimer Sclerosis; Alzheimers dementia
Parent terms: is a dementia; is a tauopathy
Child terms with annotated genes: Alzheimer's disease 1 (13); Alzheimer's disease 2 (2); Alzheimer's disease 4 (3); Alzheimer's disease 3 (5); Alzheimer's disease 18 (3); Alzheimer's disease 9 (1)
